# MAP kinase phosphatase activity

Organism: Homo sapiens
Source: Harmonizome dataset GO Molecular Function Annotations 2025
Set type: molecular function
Association: gene-molecular function associations from curated gene annotations
Measurement: association by literature curation

Catalysis of the reaction: a phosphorylated MAP kinase + H2O = a MAP kinase + phosphate. (Gene Ontology, GO_0033549)

Genes (13):
- STYXL2 (serine/threonine/tyrosine interacting like 2)
- DUSP16 (dual specificity phosphatase 16)
- DUSP3 (dual specificity phosphatase 3)
- DUSP8 (dual specificity phosphatase 8)
- DUSP9 (dual specificity phosphatase 9)
- DUSP12 (dual specificity phosphatase 12)
- DUSP4 (dual specificity phosphatase 4)
- DUSP7 (dual specificity phosphatase 7)
- DUSP10 (dual specificity phosphatase 10)
- DUSP6 (dual specificity phosphatase 6)
- DUSP28 (dual specificity phosphatase 28)
- DUSP13B (dual specificity phosphatase 13B)
- DUSP29 (dual specificity phosphatase 29)

Link: http://amigo.geneontology.org/amigo/term/GO:0033549
